Organism: Rattus norvegicus
Source: Rat Genome Database disease ontology annotations
Evidence codes: ISO sequence orthology

Genes annotated directly (1):
- Tbce (tubulin folding cofactor E): ISO from OMIM; ISO from ClinVar PMID:12389028

Disease: Progressive Encephalopathy with Amyotrophy and Optic Atrophy
A severe autosomal recessive neurodegenerative disorder characterized by delayed development with hypotonia apparent in infancy and subsequent motor regression. (OMIM)
Identifier: DOID:9005242
Synonyms: PEAMO
Parent terms: is a spinal muscular atrophy; is a optic atrophy; is a Muscle Hypotonia; is a Hereditary Optic Atrophies; is a brain disease
